cyclin K-CDK12 complex
Mus musculus, Gene Ontology annotations

A protein complex consisting of cyclin Kand cyclin-dependent kinase 12 (CDK12). Cyclins are characterized by periodicity in protein abundance throughout the cell cycle. Cyclin-dependent kinases represent a family of serine/threonine protein kinases that become active upon binding to a cyclin regulatory partner.

Identifier: GO:0002944
Parent terms: is a cyclin-dependent protein kinase holoenzyme complex
Aspect: cellular component
Evidence codes: IEA electronic annotation; ISO sequence orthology

Genes annotated directly (2):
- Cdk12 (cyclin dependent kinase 12): part of, ISO; IEA
- Ccnk (cyclin K): part of, ISO
